Organism: Homo sapiens
Source: KEA3, mentha library
Content: binding partners from mentha

Interacting proteins (51):
- PDPK1 (3-phosphoinositide dependent protein kinase 1)
- HSP90AB1 (heat shock protein 90 alpha family class B member 1)
- PEA15 (proliferation and apoptosis adaptor protein 15)
- RASAL1 (RAS protein activator like 1)
- CSNK2B (casein kinase 2 beta)
- MAPT (microtubule associated protein tau)
- HMGN1 (high mobility group nucleosome binding domain 1)
- GBA1 (glucosylceramidase beta 1)
- MASP1 (MBL associated serine protease 1)
- NAPRT (nicotinate phosphoribosyltransferase)
- IRGC (immunity related GTPase cinema)
- MAPK3 (mitogen-activated protein kinase 3)
- NEDD4 (NEDD4 E3 ubiquitin protein ligase)
- NDEL1 (nudE neurodevelopment protein 1 like 1)
- HSP90AA1 (heat shock protein 90 alpha family class A member 1)
- TRMT9B (tRNA methyltransferase 9B (putative))
- NFKBIA (NFKB inhibitor alpha)
- MAPK1 (mitogen-activated protein kinase 1)
- NTRK1 (neurotrophic receptor tyrosine kinase 1)
- PLD1 (phospholipase D1)
- TRIM11 (tripartite motif containing 11)
- H3C12 (H3 clustered histone 12)
- CREBBP (CREB binding lysine acetyltransferase)
- ZMYM5 (zinc finger MYM-type containing 5)
- TMEM139 (transmembrane protein 139)
- ATP5PF (ATP synthase peripheral stalk subunit F6)
- PKM (pyruvate kinase M1/2)
- MISP (mitotic spindle positioning)
- RPS6KA1 (ribosomal protein S6 kinase A1)
- IL17RA (interleukin 17 receptor A)
- FGFR2 (fibroblast growth factor receptor 2)
- DFFA (DNA fragmentation factor subunit alpha)
- GSTK1 (glutathione S-transferase kappa 1)
- CDC37 (cell division cycle 37, HSP90 cochaperone)
- NFATC1 (nuclear factor of activated T cells 1)
- H2AX (H2A.X variant histone)
- HSPA8 (heat shock protein family A (Hsp70) member 8)
- BARX1 (BARX homeobox 1)
- YBX1 (Y-box binding protein 1)
- SPRED2 (sprouty related EVH1 domain containing 2)
- FGFR1 (fibroblast growth factor receptor 1)
- TRAF2 (TNF receptor associated factor 2)
- MAPK14 (mitogen-activated protein kinase 14)
- ESR1 (estrogen receptor 1)
- NTAQ1 (N-terminal glutamine amidase 1)
- STRADB (STE20 related adaptor beta)
- EIF3C (eukaryotic translation initiation factor 3 subunit C)
- FYN (FYN proto-oncogene, Src family tyrosine kinase)
- MCC (MCC regulator of Wnt signaling pathway)
- PPP6R2 (protein phosphatase 6 regulatory subunit 2)
- SMS (spermine synthase)

Kinase: RPS6KA3 (ribosomal protein S6 kinase A3)
